Transcription factor: CIC (capicua transcriptional repressor)
Species: Homo sapiens
Database: ChEA3 tissue library, all tissues
Content: genes co-expressed with the factor in samples of this tissue

Co-expressed genes (300):
PRR12, PKD1P1, NCOR2, RP11-958N24.1, SBF1, SCAF1, ATN1, INTS1, ZNF865, LENG8, TNRC18, TMEM259, MINK1, ERF, ANAPC2, PRRC2A, REXO1, ZMIZ2, ATXN2L, FBRS, PKD1, SRCAP, TAOK2, MAPK8IP3, KMT2B,
TNK2, SRRM2, INPPL1, SNRNP70, SKI, PPP1R12C, ZC3H7B, SYMPK, UPF1, PTPN23, MLLT6, SF1, DNM2, SIN3B, HNRNPUL1, SCRIB, BTBD2, SEPTIN9, PRRC2B, ULK1, PCNX3, PPP6R1, ACAP3, PHRF1, ZSWIM8,
ATXN7L3, STRN4, BCL9L, NUMA1, FBRSL1, KDM5C, PACS1, RAI1, CLASRP, PLXNB2, PIP5K1C, CHD3, RP11-1212A22.1, SBNO2, GAK, MGRN1, TLE5, BAG6, PPP1R9B, CSNK1G2, MLLT1, LTBP3, HDAC7, ZNF316, CAPN15,
HCFC1, FBXL19, DCAF15, CLCN7, WDTC1, SUN2, AKT1, SF3A2, DGKZ, TAF1C, SYNGAP1, U2AF2, PLEKHM2, CEP170B, INF2, SGSM2, TSC2, ZDHHC8, DVL3, XAB2, WDR81, EML3, MYO9B, PNPLA6, SUPT6H,
RALGDS, MED25, SH3GLB2, USF2, DENND4B, GNB2, MIB2, CAMTA2, ANKRD52, MAN2C1, CPSF1, GRK2, AGRN, ARFGAP1, CNOT3, SH2B1, RUSF1, SETD1A, OGFR, NEURL4, CABIN1, PIEZO1, TYK2, ACIN1, MXD4,
AP3D1, MEGF8, TBC1D9B, SEC16A, ATG2A, SLC4A2, CICP14, PBX2, SREBF2, MPRIP, PLCG1, CENPB, MEF2D, TFE3, ABHD17A, KLF13, KLF16, POLR2A, MYH9, MAFK, NISCH, NDOR1, CHERP, POM121, ARHGEF2,
SMG5, PKN1, MOGS, PRKCSH, TUBGCP6, SUPT5H, RAVER1, CLPTM1, CCAR2, ACTN4, KDM2A, GNAI2, KHSRP, RPS6KA4, FOXP4, LMF2, LRCH4, ARHGEF1, GNB1, DGKQ, LDB1, GSK3A, NELFB, RAPGEF1, MTA1,
SETD1B, MED15, GIT1, LRP10, TMEM184B, ATP13A1, NUCB1, PKD1P6, PITPNM1, CRTC2, PRKACA, EPN1, TGFB1, CREBBP, FAM53B, FAM193B, SREBF1, DAB2IP, MAP7D1, SAMD4B, PI4KA, LZTS2, MBD6, CHPF2, CPSF7,
DGCR2, RNF44, TRIM8, GAA, SH3BP5L, ADD1, ARHGEF18, RERE, BCAR1, USP19, HTT, TTYH3, HDAC10, DOT1L, RAB35, SLC38A10, NACC1, UBTF, CDC42BPB, MTSS2, CUL9, CNOT12, HNRNPUL2, KLC2, ZNF592,
TLN1, REPIN1, TNPO2, ZER1, ENGASE, CAPNS1, ARHGEF17, NBEAL2, EHBP1L1, MTCL2, POLRMT, SDF4, SART1, WIZ, MARK2, NDST1, ZBTB4, DNAJC5, IRF2BP1, LAMA5, CTDSP1, MAP2K7, TRIM28, MAPKAPK2, MROH1,
MAP3K11, EEF2, CLUH, ZYX, TRAPPC14, SLC12A4, DVL1, NOP53, AKAP8L, GRINA, ARHGEF11, SLC2A4RG, KDM4B, RXRA, NPIPA1, ABCA2, FURIN, MGAT4B, BAZ2A, SELENON, GATAD2A, PPP6R2, ARAP1, IQSEC1, KMT2D,
ABL1, TBC1D10B, TRRAP, LRP5, WDR6, HNRNPL, GANAB, LASP1, MAZ, STAT6, FLNA, DNAJB2, ZNF598, TEPSIN, INO80E, CARM1, PER1, PXN, ARHGAP33, TMEM94, RARA, MAU2, CLSTN3, PTBP1, TRAF7
